Curated Gene Ontology annotations of one organism
Evidence codes: ISS sequence or structural similarity

host cell plasma membrane (cellular component, GO:0020002)
- env (Envelope glycoprotein gp160): located in, ISS

clathrin-dependent endocytosis of virus by host cell (biological process, GO:0075512)
- env: involved in, ISS

fusion of virus membrane with host plasma membrane (biological process, GO:0019064)
- env: involved in, ISS

viral protein processing (biological process, GO:0019082)
- env: involved in, ISS

virion attachment to host cell (biological process, GO:0019062)
- env: involved in, ISS

Organism: Human immunodeficiency virus type 1 (ZAIRE HZ321 ISOLATE)
